Organism: Macaca mulatta
Source: Gene Ontology annotations
Aspect: biological process
Evidence codes: IBA biological aspect of ancestor; IEA electronic annotation

Genes annotated directly (1):
- RETNLB (resistin like beta): involved in, IBA; IEA

Genes annotated directly: involved in, IEA (5):
- C4H6orf89 (chromosome 4 C6orf89 homolog)
- CLDN18 (claudin 18)
- FGF10 (fibroblast growth factor 10)
- NRBP1 (nuclear receptor binding protein 1)
- YAP1 (Yes1 associated transcriptional regulator)

Further genes annotated to more specific terms (41):
- BGLAP (bone gamma-carboxyglutamate protein)
- BMP4 (bone morphogenetic protein 4)
- BMPER (BMP binding endothelial regulator)
- BMPR2 (bone morphogenetic protein receptor type 2)
- CCN3 (cellular communication network factor 3)
- CD34 (CD34 molecule)
- CDH13 (cadherin 13)
- CEBPB (CCAAT enhancer binding protein beta)
- CFAP100 (cilia and flagella associated protein 100)
- CLEC12B (C-type lectin domain family 12 member B)
- DLG1 (discs large MAGUK scaffold protein 1)
- EPHA2 (EPH receptor A2)
- EREG (epiregulin)
- ERN1 (endoplasmic reticulum to nucleus signaling 1)
- FAP (fibroblast activation protein alpha)
- FERMT1 (FERM domain containing kindlin 1)
- FGL1 (fibrinogen like 1)
- ID2 (inhibitor of DNA binding 2)
- IL17A (interleukin 17A)
- IL6 (interleukin 6)
- KRT2 (keratin 2)
- LOXL2 (lysyl oxidase like 2)
- MTSS1 (MTSS I-BAR domain containing 1)
- NKX3-1 (NK3 homeobox 1)
- NOX5 (NADPH oxidase 5)
- NRARP (NOTCH regulated ankyrin repeat protein)
- NXPE3 (neurexophilin and PC-esterase domain family member 3)
- OR51E2 (olfactory receptor, family 51, subfamily E, member 2)
- PROK1 (prokineticin 1)
- PROK2 (prokineticin 2)
- SDR16C5 (short chain dehydrogenase/reductase family 16C member 5)
- SERPINB1 (serpin family B member 1)
- SOX9 (SRY-box transcription factor 9)
- TBX2 (T-box transcription factor 2)
- TEK (TEK receptor tyrosine kinase)
- TGFA (transforming growth factor alpha)
- TGFBR1 (transforming growth factor beta receptor 1)
- THAP1 (THAP domain containing 1)
- THAP10 (THAP domain containing 10)
- WNT16 (Wnt family member 16)
- WNT5A (Wnt family member 5A)

GO term: epithelial cell proliferation
The multiplication or reproduction of epithelial cells, resulting in the expansion of a cell population. Epithelial cells make up the epithelium, the covering of internal and external surfaces of the body, including the lining of vessels and other small cavities. It consists of cells joined by small amounts of cementing substances.
Identifier: GO:0050673
Parent terms: is a cell population proliferation
Child terms with annotated genes: endothelial cell proliferation (15); mammary gland epithelial cell proliferation (2); keratinocyte proliferation (9); type B pancreatic cell proliferation (3); urothelial cell proliferation (1); epithelial cell proliferation involved in salivary gland morphogenesis (1); epithelial cell proliferation involved in prostate gland development (1); hepatocyte proliferation (4); melanocyte proliferation (5); epithelial cell proliferation involved in renal tubule morphogenesis (1)
